abnormal hyperactivated sperm motility
Mus musculus (genes given as human orthologs), Harmonizome dataset MPO Gene-Phenotype Associations

any anomaly in the type of sperm motility that is observed in most sperm recovered from the site of fertilization and is thought to help sperm detach from the oviductal epithelium, reach the site of fertilization, and penetrate the cumulus and zona pellucida of the oocyte; normally, once sperm from most species become hyperactivated, the flagellar beat becomes asymmetrical and higher amplitude, resulting in circular or figure-eight trajectories (Mammalian Phenotype Ontology, MP_0009281)

Link: http://www.informatics.jax.org/searches/Phat.cgi?id=MP:0009281
Set type: phenotype
Association: gene-phenotype associations from phenotyping studies of knockout mice
Measurement: association by various assays depending on phenotype

Genes (4):
- AKAP4 (A-kinase anchoring protein 4)
- PCSK4 (proprotein convertase subtilisin/kexin type 4)
- CATSPERD (catsper channel auxiliary subunit delta)
- ATP1A4 (ATPase Na+/K+ transporting subunit alpha 4)
